# autosomal dominant Emery-Dreifuss muscular dystrophy 4

Organism: Mus musculus
Source: Alliance of Genome Resources disease annotations
Evidence codes: IEA electronic annotation; TAS traceable author statement

An Emery-Dreifuss muscular dystrophy that has material basis in an autosomal dominant mutation of the SYNE1 gene on chromosome 6q25.2.

Associated genes (1):
- Syne1 (spectrin repeat containing, nuclear envelope 1): implicated, TAS (Syne1<tm1.1Mcn>) PMID:19008300 | implicated via orthology, IEA based on SYNE1 (Hsa)

Identifier: DOID:0070249
Synonyms: EDMD4; Emery-Dreifuss muscular dystrophy 4; Emery-Dreifuss muscular dystrophy 4 with variable features
Parent terms: is a autosomal dominant disease; is a Emery-Dreifuss muscular dystrophy
